Organism: Schizosaccharomyces pombe
Source: Gene Ontology annotations
Aspect: cellular component
Evidence codes: IBA biological aspect of ancestor

Genes annotated directly: is active in, IBA (4):
prp2 prp24 SPOM_SPAC222.18 tcg1

GO term: nuclear speck
A discrete extra-nucleolar subnuclear domain, 20-50 in number, in which splicing factors are seen to be localized by immunofluorescence microscopy.
Identifier: GO:0016607
Synonyms: nuclear speckle; nuclear speckles; splicing speckle
Parent terms: is a nuclear ribonucleoprotein granule
